Organism: Mus musculus
Source: DIANA-TarBase v9

Targets supported by HITS-CLIP (6):
Mrps25, Rragc, Sephs1, Ski, Tln1, Zfp800

microRNA: mmu-miR-9769-3p
